VAX1 (Homo sapiens): relations recorded in curated interaction databases

VAX1 interacts with DVL3 (IntAct/BioGRID) [PMID 32296183]; EAF1 (IntAct/BioGRID) [PMID 32296183]; ESRRG (IntAct/BioGRID) [PMID 32296183]; H1-5 (IntAct/BioGRID) [PMID 30021884]; HECW1 (IntAct/BioGRID) [PMID 32296183]; HMBOX1 (IntAct/BioGRID) [PMID 32296183]; MLLT3 (IntAct/BioGRID) [PMID 32296183]; PICK1 (IntAct/BioGRID) [PMID 32296183]; POLR3C (IntAct/BioGRID) [PMID 32296183]; PSMB1 (IntAct/BioGRID) [PMID 32296183]; RCOR3 (IntAct/BioGRID) [PMID 32296183]; RPRD1B (IntAct/BioGRID) [PMID 32296183]; SDCBP2 (IntAct/BioGRID) [PMID 32296183]; SPANXN2 (IntAct/BioGRID) [PMID 32296183]; USP20 (BioGRID) [PMID 32296183].